# 'de novo' GDP-L-fucose biosynthetic process

Organism: Caenorhabditis elegans
Source: Gene Ontology annotations
Aspect: biological process
Evidence codes: IBA biological aspect of ancestor; IEA electronic annotation

The chemical reactions and pathways resulting in the formation of GDP-L-fucose from GDP-D-mannose via GDP-4-dehydro-6-deoxy-D-mannose, requiring the functions of GDP-mannose 4,6-dehydratase (EC:4.2.1.47) and GDP-L-fucose synthase (EC:1.1.1.271).

Genes annotated directly (3):
- ger-1 (GDP-L-fucose synthase): involved in, IEA
- gmd-2 (GDP-mannose 4,6 dehydratase 2): involved in, IBA; IEA
- bre-1 (GDP-mannose 4,6 dehydratase 1): involved in, IBA; IEA

Identifier: GO:0042351
Synonyms: 'de novo' GDP-L-fucose anabolism; 'de novo' GDP-L-fucose biosynthesis; 'de novo' GDP-L-fucose formation; 'de novo' GDP-L-fucose synthesis; GDP-L-fucose biosynthesis, de novo pathway; GDP-L-fucose biosynthetic process, de novo pathway
Parent terms: is a GDP-mannose metabolic process; is a GDP-L-fucose biosynthetic process
